Organism: Homo sapiens
Source: Harmonizome dataset GeneSigDB Published Gene Signatures
Set type: PubMedID
Association: gene-PubMedID associations by PubMedID of publication reporting gene signature
Measurement: association by data aggregation

Genes (16):
- FZD6 (frizzled class receptor 6)
- MYD88 (MYD88 innate immune signal transduction adaptor)
- NDN (necdin, MAGE family member)
- CCKBR (cholecystokinin B receptor)
- INHBB (inhibin subunit beta B)
- VEGFD (vascular endothelial growth factor D)
- HOXC8 (homeobox C8)
- RXRB (retinoid X receptor beta)
- PTN (pleiotrophin)
- ROR2 (ROR family WNT receptor 2)
- CCN2 (cellular communication network factor 2)
- ITGB5 (integrin subunit beta 5)
- LDB1 (LIM domain binding 1)
- GRN (granulin precursor)
- HOXB6 (homeobox B6)
- MSX2 (msh homeobox 2)

Gene set: 15155529-tableS2a
Study: PMID:15155529
Link: http://genesigdb.org/genesigdb/signaturedetail.jsp?signatureId=15155529-tableS2a
